Gene set: catheter
Species: Homo sapiens
Database: Harmonizome dataset GeneRIF Biological Term Annotations
Set type: biological term
Association: gene-biological term associations from literature-supported statements describing functions of genes
Measurement: association by literature curation

Genes (12):
- EPHX2 (epoxide hydrolase 2)
- NPPB (natriuretic peptide B)
- F2 (coagulation factor II, thrombin)
- ACE (angiotensin I converting enzyme)
- F5 (coagulation factor V)
- CRP (C-reactive protein)
- S100B (S100 calcium binding protein B)
- IL6 (interleukin 6)
- HMOX1 (heme oxygenase 1)
- MTHFR (methylenetetrahydrofolate reductase)
- CD34 (CD34 molecule)
- TNF (tumor necrosis factor)
